Set: GOBP_PERIPHERAL_NERVOUS_SYSTEM_DEVELOPMENT
Species: Homo sapiens
Database: MSigDB 2026.2.Hs, GO biological process
Description: peripheral nervous system development
Exact source: GO:0007422

Members (56):
ADGRB1, ADGRB2, ADGRG6, ALDH3A2, ARHGEF10, ARTN, CDK1, CLDN1, CNTNAP1, DAG1, DICER1, EGR2, ERBB2, ERBB3, ETV1, GDNF, GFRA3, GPC1, GRB2, GSTM3, HRAS, ISL1, ISL2, LAMA2, LGI4,
MAP2K1, MAPK1, MAPK3, MYOC, NCMAP, NDRG1, NEUROG3, NF1, NFASC, NRG1, NTRK2, PALS1, PARD3, PI4KA, PLEC, PMP22, POU4F1, PRX, RAF1, RUNX1, RUNX3, SCN8A, SERPINI1, SIRT2, SKI,
SOD1, SOS1, SOX10, SOX8, UGT8, VCAM1
